Organism: Caenorhabditis elegans
Source: Gene Ontology annotations
Aspect: biological process
Evidence codes: IMP mutant phenotype

Genes annotated directly (1):
- unc-42 (Homeobox protein unc-42): involved in, IMP PMID:34165428

GO term: larval locomotory behavior
Locomotory behavior in a larval (immature) organism.
Identifier: GO:0008345
Synonyms: larval locomotory behaviour
Parent terms: is a locomotory behavior; is a larval behavior
